Organism: Mus musculus
Source: TargetScan Mouse
Method: predicted from conserved seed matches in 3' UTRs; 8mer sites are usually the strongest, then 7mer-m8 and 7mer-A1

Predicted targets whose best site is 7mer-1a (51):
- Samd12 (sterile alpha motif domain containing 12)
- Macrod2 (mono-ADP ribosylhydrolase 2)
- Dimt1 (DIM1 rRNA methyltransferase and ribosome maturation factor)
- Elfn1 (leucine rich repeat and fibronectin type III, extracellular 1)
- Psme3ip1 (proteasome activator subunit 3 interacting protein 1)
- Cdc14a (CDC14 cell division cycle 14A)
- BC005537 (cDNA sequence BC005537)
- Vsnl1 (visinin-like 1)
- Galnt3 (polypeptide N-acetylgalactosaminyltransferase 3)
- Snx18 (sorting nexin 18)
- Fbxo45 (F-box protein 45)
- Dnmt3a (DNA methyltransferase 3A)
- Hnrnpa3 (heterogeneous nuclear ribonucleoprotein A3)
- Znrf2 (zinc and ring finger 2)
- Rbm25 (RNA binding motif protein 25)
- Rtn3 (reticulon 3)
- Acot13 (acyl-CoA thioesterase 13)
- Helz (helicase with zinc finger domain)
- Mbnl1 (muscleblind like splicing regulator 1)
- Hnrnph1 (heterogeneous nuclear ribonucleoprotein H1)
- Rnf44 (ring finger protein 44)
- Zfp827 (zinc finger protein 827)
- S100pbp (S100P binding protein)
- Adat2 (adenosine deaminase, tRNA-specific 2)
- Ypel5 (yippee like 5)
- Ncoa1 (nuclear receptor coactivator 1)
- Socs2 (suppressor of cytokine signaling 2)
- Klf6 (Kruppel-like transcription factor 6)
- Camk2n1 (calcium/calmodulin-dependent protein kinase II inhibitor 1)
- Ski (ski proto-oncogene)
- Aldh5a1 (aldhehyde dehydrogenase family 5, subfamily A1)
- Apbb2 (amyloid beta precursor protein binding family B member 2)
- Sh3kbp1 (SH3-domain kinase binding protein 1)
- Bad (BCL2-associated agonist of cell death)
- Lrp12 (low density lipoprotein-related protein 12)
- Ascl1 (achaete-scute family bHLH transcription factor 1)
- Cdk13 (cyclin dependent kinase 13)
- Srl (sarcalumenin)
- Map3k5 (mitogen-activated protein kinase kinase kinase 5)
- Khdrbs2 (KH domain containing, RNA binding, signal transduction associated 2)
- Thada (thyroid adenoma associated)
- 1700025G04Rik (RIKEN cDNA 1700025G04 gene)
- Ctdspl2 (CTD small phosphatase like 2)
- Katnbl1 (katanin p80 subunit B like 1)
- Mex3a (mex3 RNA binding family member A)
- Runx3 (runt related transcription factor 3)
- Usp7 (ubiquitin specific peptidase 7)
- Ets2 (Ets proto-oncogene 2, transcription factor)
- Ube2n (ubiquitin-conjugating enzyme E2N)
- Cecr2 (CECR2, histone acetyl-lysine reader)
- N4bp2 (NEDD4 binding protein 2)

Predicted targets whose best site is 7mer-m8 (314):
Homer1, Pdzd4, Tub, Pik3cd, Ikzf4, Snrk, Ubald1, Oprd1, Adamts7, Cenpv, Kcne5, Rcc2, Frmd8, Clec7a, Tmem132a, Hdac4, Ptgis, Kdm6b, Itgb8, Nfib, Fbxw7, Elovl6, Plekha6, Fgfr2, Nacc2,
Flad1, Scara3, Ncmap, Gabre, Ppp1r36dn, Pik3r6, Rfxank, Shisa9, Rps19, Hoxa4, Ptpn9, Slc6a1, Ankrd6, Npas3, Il13ra1, Fam219b, Zfp318, Ptpn1, Dnajb5, Naa10, Micos13, Slc9a5, Shank1, Nbr1, Lpp,
Lenep, Sh3bp5l, Npnt, Olfml2a, Kat7, Mas1, Epb41l2, Utp25, Gatad2b, Eri2, Tbc1d1, Bcl9, Ess2, Ephb2, Nhp2, Pdap1, Zftraf1, Ftl1, Chd7, Tet1, Calcr, Meis2, Gmppa, Qsox1, Scamp1,
Tcf7l2, Clec9a, Llgl2, Pacrgl, Ttll6, Lgals1, Cadm3, Tagln, Arfip2, Tyro3, Fosl1, Cldnd1, Stc1, Mmp24, Arhgef12, Map3k3, Zfp618, Pald1, Cpeb1, Adgra2, Snx21, Mpv17l, Adra1b, Unc79, Sap30bp,
Gatm, Ten1, Sec22b, Prdm11, Ube3a, Ncstn, Ube2z, Ep300, Prr15l, Kcnk10, Rps6kc1, Stx4a, Sv2a, Cnot6, Nol4l, Fhip2b, Ripor1, Pdik1l, Tsr2, Plcxd1, Pdgfrb, Slc6a17, Dpp4, Wasf1, Hic2,
Zbtb16, Sephs1, Ppp1r15b, Pnisr, Ppm1k, Tbc1d16, Barhl1, Mapkapk2, Gpbp1, Yars1, Kat5, Kctd16, Gprasp3, Wdr33, Ube2k, Fmnl2, Wdfy3, Mecp2, Mapk14, Runx1t1, Rcor1, Nfya, Ola1, Edc3, Wdtc1,
Ifi35, Rxfp2, Cdc6, Tmem183a, Dpy30, Loxl1, Nt5c2, Wapl, Csnk1a1, Nras, Grm1, Ctif, Fnbp4, Tmem50b, Foxp1, Plaat1, Rnf8, Btg1, Kdm3a, Rgp1, Bin1, Emilin3, Mvb12b, Syne1, Slc26a9,
Zfp740, Prcp, Ntrk2, Slc17a5, Nmral1, Zscan25, Fgfr1, Mthfd2, Tet2, Mphosph9, Clip2, Dpf2, Gldn, Kat6b, Mxd4, Atg2b, Kdm5b, Purb, Pcdh15, Rasl10b, Smap1, S100a6, Prrc2c, Synrg, Dgki,
Dpp10, Fbrs, Usp46, Ptgs1, Sox13, Snap91, Zfyve9, Exoc7, Ephb4, Zbtb20, Dusp16, Ugcg, Map3k12, Cdc25a, Dnajc7, Khnyn, Tubb2b, Necap1, St6gal2, Gabbr2, Hnrnpul2, Ulk2, Dpysl3, Camta2, Cd72,
Cnot6l, Rbm15, Trp53inp1, Tgfbr1, Srf, Bcl9l, Papln, Fkbp10, Tomm6, Fbn2, Snx30, Zbtb47, Herpud2, Apex2, Mtf2, Tmem164, Myh14, Slc7a7, Lrrc1, Ppara, Zfp706, Sp1, Tnrc6b, Phf13, Bcl6,
Tvp23a, Slc48a1, Slc16a2, Satb2, Mecom, Dusp15, Dpm2, Otud7a, Itgb3bp, Nr3c1, Zfp91, Usp37, Kcnh1, Klf7, Ormdl2, Rad9b, Stk39, Amot, Pou3f3, Ino80e, Wars2, Cabp7, Mon2, Tiam1, Nus1,
Cdkn1a, Tnks2, Mkln1, Nudt5, Meis1, Uqcc1, Lingo2, Susd6, Alkbh3, Cavin4, Stox2, Celf1, Emx2, Mat2a, Odf1, Cul3, Ipo7, Slc9a1, Rgs14, Ip6k1, Cmtr1, Pip4k2b, Ldlrad3, Ttc9, Jarid2,
Mpped1, Fstl1, Plagl2, Slc24a2, Ntng1, Gm11444, Dcdc2a, Tceanc2, Lipg, Wfikkn2, Lmtk3, Kat6a, Max, Hspg2

Predicted targets whose best site is 8mer (118):
- 4930523C07Rik (RIKEN cDNA 4930523C07 gene)
- Acadvl (acyl-Coenzyme A dehydrogenase, very long chain)
- Akt3 (Akt serine/threonine kinase 3)
- Amfr (autocrine motility factor receptor)
- Ankrd13a (ankyrin repeat domain 13a)
- Ankrd52 (ankyrin repeat domain 52)
- Arpc5 (actin related protein 2/3 complex, subunit 5)
- Arrb1 (arrestin, beta 1)
- Atp8a1 (ATPase phospholipid transporting 8A1)
- Batf3 (basic leucine zipper transcription factor, ATF-like 3)
- Brwd3 (bromodomain and WD repeat domain containing 3)
- Cand1 (cullin associated and neddylation disassociated 1)
- Carmil1 (capping protein regulator and myosin 1 linker 1)
- Castor2 (cytosolic arginine sensor for mTORC1 subunit 2)
- Cav3 (caveolin 3)
- Ccdc47 (coiled-coil domain containing 47)
- Ccdc92b (coiled-coil domain containing 92B)
- Ccn1 (cellular communication network factor 1)
- Cdx2 (caudal type homeobox 2)
- Chd9 (chromodomain helicase DNA binding protein 9)
- Clic4 (chloride intracellular channel 4)
- Cnksr2 (connector enhancer of kinase suppressor of Ras 2)
- Creb1 (cAMP responsive element binding protein 1)
- Csf1r (colony stimulating factor 1 receptor)
- Cyrib (CYFIP related Rac1 interactor B)
- Cyth3 (cytohesin 3)
- Ddit4 (DNA-damage-inducible transcript 4)
- Ddx25 (DEAD box helicase 25)
- Deup1 (deuterosome assembly protein 1)
- Dhrs9 (dehydrogenase/reductase 9)
- Dnm3 (dynamin 3)
- Eif4ebp2 (eukaryotic translation initiation factor 4E binding protein 2)
- Eif4ebp3 (eukaryotic translation initiation factor 4E binding protein 3)
- Elmod3 (ELMO/CED-12 domain containing 3)
- Erbb3 (erb-b2 receptor tyrosine kinase 3)
- Erbb4 (erb-b2 receptor tyrosine kinase 4)
- Esr1 (estrogen receptor 1 (alpha))
- Fam168b (family with sequence similarity 168, member B)
- Fbxl19 (F-box and leucine-rich repeat protein 19)
- Fbxo46 (F-box protein 46)
- Fer (FER tyrosine kinase)
- Foxp3 (forkhead box P3)
- Frat2 (frequently rearranged in advanced T cell lymphomas 2)
- Fut9 (fucosyltransferase 9)
- Fzd8 (frizzled class receptor 8)
- Gal3st2c (galactose-3-O-sulfotransferase 2C)
- Gpr107 (G protein-coupled receptor 107)
- Gpr161 (G protein-coupled receptor 161)
- Grm5 (glutamate receptor, metabotropic 5)
- H3f3b (H3.3 histone B)
- Hif1an (hypoxia-inducible factor 1, alpha subunit inhibitor)
- Hoxc11 (homeobox C11)
- Ifrd2 (interferon-related developmental regulator 2)
- Il17rd (interleukin 17 receptor D)
- Il31 (interleukin 31)
- Kirrel3 (kirre like nephrin family adhesion molecule 3)
- Lime1 (Lck interacting transmembrane adaptor 1)
- Lin7c (lin-7 homolog C, crumbs cell polarity complex component)
- Lrch1 (leucine-rich repeats and calponin homology (CH) domain containing 1)
- Ltbp2 (latent transforming growth factor beta binding protein 2)
- Magi2 (membrane associated guanylate kinase, WW and PDZ domain containing 2)
- Map3k13 (mitogen-activated protein kinase kinase kinase 13)
- Marchf8 (membrane associated ring-CH-type finger 8)
- Mgat5 (mannoside acetylglucosaminyltransferase 5)
- Mllt3 (myeloid/lymphoid or mixed-lineage leukemia; translocated to, 3)
- Msl2 (MSL complex subunit 2)
- Mthfr (methylenetetrahydrofolate reductase)
- Mxd1 (MAX dimerization protein 1)
- Naa20 (N(alpha)-acetyltransferase 20, NatB catalytic subunit)
- Net1 (neuroepithelial cell transforming gene 1)
- Nlgn2 (neuroligin 2)
- Nudt4 (nudix hydrolase 4)
- Ogn (osteoglycin)
- Pacs1 (phosphofurin acidic cluster sorting protein 1)
- Pdss1 (prenyl (solanesyl) diphosphate synthase, subunit 1)
- Phf8 (PHD finger protein 8)
- Plcxd3 (phosphatidylinositol-specific phospholipase C, X domain containing 3)
- Pogk (pogo transposable element with KRAB domain)
- Prkar2a (protein kinase, cAMP dependent regulatory, type II alpha)
- Prox1 (prospero homeobox 1)
- Prpf38a (PRP38 pre-mRNA processing factor 38 (yeast) domain containing A)
- Pten (phosphatase and tensin homolog)
- Rab5b (RAB5B, member RAS oncogene family)
- Rapgefl1 (Rap guanine nucleotide exchange factor (GEF)-like 1)
- Rgs2 (regulator of G-protein signaling 2)
- Ric8b (RIC8 guanine nucleotide exchange factor B)
- Rims4 (regulating synaptic membrane exocytosis 4)
- Rnf122 (ring finger protein 122)
- Rnf225 (ring finger protein 225)
- Rpl15 (ribosomal protein L15)
- Rsbn1 (rosbin, round spermatid basic protein 1)
- Rsf1 (remodeling and spacing factor 1)
- Rsl1d1 (ribosomal L1 domain containing 1)
- Rufy2 (RUN and FYVE domain-containing 2)
- Sirt1 (sirtuin 1)
- Slc4a5 (solute carrier family 4, sodium bicarbonate cotransporter, member 5)
- Slit1 (slit guidance ligand 1)
- Sptlc2 (serine palmitoyltransferase, long chain base subunit 2)
- Stag2 (STAG2 cohesin complex component)
- Styx (serine/threonine/tyrosine interaction protein)
- Styx-ps (serine/threonine/tyrosine interacting protein, pseudogene)
- Sytl4 (synaptotagmin-like 4)
- Trib2 (tribbles pseudokinase 2)
- Trub1 (TruB pseudouridine (psi) synthase family member 1)
- Tti2 (TELO2 interacting protein 2)
- Ttyh3 (tweety family member 3)
- Unc5d (unc-5 netrin receptor D)
- Unk (unkempt family zinc finger)
- Vasp (vasodilator-stimulated phosphoprotein)
- Vezf1 (vascular endothelial zinc finger 1)
- Vma12 (vacuolar ATPase assembly factor VMA12)
- Vwa3b (von Willebrand factor A domain containing 3B)
- Wdr82 (WD repeat domain containing 82)
- Xkr7 (XK related 7)
- Ywhaz (tyrosine 3-monooxygenase/tryptophan 5-monooxygenase activation protein, zeta polypeptide)
- Zbtb39 (zinc finger and BTB domain containing 39)
- Zcchc14 (zinc finger, CCHC domain containing 14)
- Zfp609 (zinc finger protein 609)

microRNA family: miR-22-3p
